Organism: Sus scrofa
Source: Gene Ontology annotations
Aspect: biological process
Evidence codes: IBA biological aspect of ancestor; IEA electronic annotation; ISS sequence or structural similarity

Genes annotated directly (5):
- GAREM1 (GRB2 associated regulator of MAPK1 subtype 1): involved in, IBA; IEA
- MED1 (mediator complex subunit 1): involved in, ISS; IEA
- SOX9 (SRY-box transcription factor 9): involved in, IEA; ISS
- VIL1 (villin 1): involved in, IEA; ISS
- STAT5B (signal transducer and activator of transcription 5B): involved in, ISS

Genes annotated directly: involved in, IEA (16):
BAG4 DUSP22 DUSP3 EEF1A1 ERBB2 FOXC1 IQGAP1 KNSTRN MARS1 PDE8A PLCG1 PTPN11 PTPN12 SNAI2 SYAP1 ZPR1

GO term: cellular response to epidermal growth factor stimulus
Any process that results in a change in state or activity of a cell (in terms of movement, secretion, enzyme production, gene expression, etc.) as a result of an epidermal growth factor stimulus.
Identifier: GO:0071364
Synonyms: cellular response to EGF stimulus
Parent terms: is a response to epidermal growth factor; is a cellular response to growth factor stimulus
